# DU145

Organism: Homo sapiens
Source: Enrichr library ARCHS4 Cell-lines
Set type: genes most highly and specifically expressed in a cell line or tissue across uniformly processed public RNA-seq samples
Resource: http://amp.pharm.mssm.edu/archs4

Genes (2392):
ABCA2, ABCA3, ABCB1, ABCB4, ABCC3, ABCE1, ABCG4, ABHD17C, ABHD3, ABHD8, ABL1, ABL2, ABLIM3, ABR, ACADVL, ACOT4, ACOT6, ACOX2, ACTB, ACTBP6, ACTBP7, ACTC1, ACTG1P11, ACTG1P19, ACTG1P2,
ACTL11P, ACTN1, ACTN4, ACTR2, ACTRT3, ADAM11, ADAM12, ADAM17, ADAM19, ADAM21, ADAM21P1, ADAM22, ADAM23, ADAM8, ADAM9, ADAMTS12, ADAMTS13, ADAMTS15, ADAMTS16, ADAR, ADCY1, ADCY3, ADCYAP1, ADD2, ADGRB2,
ADGRE5, ADGRG6, ADH5P4, ADM2, ADORA1, ADPRH, ADPRHL1, ADRA1B, ADRA2B, ADRB1, ADRB2, AFAP1, AFAP1L1, AFAP1L2, AGAP7P, AGFG1, AGGF1P1, AGGF1P10, AGGF1P2, AGPAT2, AGRN, AHCYP2, AHNAK2, AIFM2, AIFM3,
AK4P3, AKAP10, AKAP17A, AKAP3, AKAP6, AKR1C7P, AKR1E2, AKT3, ALDH1A3, ALDH1B1, ALDH3B1, ALDOA, ALG1L12P, ALKBH8, ALOX12B, ALOXE3, ALS2CL, AMFR, AMIGO2, AMOTL2, AMPH, ANGPTL4, ANK2, ANKRD1, ANKRD13A,
ANKRD18A, ANKRD18B, ANKRD2, ANKRD20A10P, ANKRD24, ANKRD29, ANKRD31, ANKRD33B, ANKRD34B, ANKRD53, ANKRD7, ANLN, ANO4, ANP32E, ANTXR1, ANXA1, ANXA2, ANXA2P2, ANXA2P3, ANXA2R, ANXA3, ANXA5, ANXA7, ANXA8, ANXA8L1,
AOX1, AP2B1, AP2M1, APBA1, APBA2, APBB1, APBB2, APCDD1L, APLN, APLP1, APP, ARF6, ARHGAP11A, ARHGAP23, ARHGAP40, ARHGAP42, ARHGAP45, ARHGAP5, ARHGEF10, ARHGEF12, ARHGEF17, ARHGEF19, ARHGEF2, ARHGEF26, ARHGEF34P,
ARHGEF35, ARHGEF5, ARL14EPL, ARL2-SNX15, ARL6IP6, ARMC12, ARMC3, ARMCX1, ARMCX2, ARMCX4, ARMS2, ARNT2, ARPIN, ARSJ, ASAP1, ASAP2, ASB5, ASIC1, ASPH, ASPNAT, ATL3, ATOH7, ATP10A, ATP10D, ATP12A,
ATP13A3, ATP13A5, ATP1A3, ATP2A2, ATP2B4, ATP5MC1P4, ATP6V1E1, ATP6V1E2, ATP8B1, ATP8B3, ATP8B5P, ATRNL1, AVPI1, AXL, AZIN1, AZIN2, B3GALNT1, B3GNT3, B3GNT5, B3GNT9, B4GALNT1, B4GALNT3, B4GALT6, BACE1, BACE2,
BAG3, BANF1, BANF1P2, BARHL1, BARHL2, BARX2, BASP1, BATF3, BAZ1A, BCAM, BCAN, BCAR1, BCAR3, BCHE, BCL2A1, BCL2L10, BCL2L12P1, BCL2L13, BCL3, BCL9L, BDNF, BEAN1, BEND4, BEND7, BIN1,
BIRC2, BIRC3, BLK, BLTP2, BMAL1, BMAL2, BMERB1, BMI1, BMP1, BMP8B, BMPER, BMS1P7, BNC1, BNIP3, BNIP3P15, BOC, BOK, BOLA1, BPNT2, BRDT, BRSK1, BRSK2, BTBD6, BTC, BTG3,
BTG4, BUB1B-PAK6, C1QL1, C1QL3, C1QL4, C1QTNF6, C2CD4C, C2CD4D, C7orf57, CA13, CA15P1, CA15P2, CA2, CA7, CABYR, CABYRP1, CACHD1, CACNA1B, CACNA2D2, CACNG4, CACNG6, CACNG7, CALB2, CALCR, CALM1,
CALML6, CAMK1D, CAP1P2, CAP2, CAPN14, CAPN2, CAPN5, CARD19, CARMIL2, CARNMT1, CASZ1, CATSPER1, CATSPERQ, CATSPERT, CAV1, CAV2, CAVIN1, CAVIN3, CBL, CBR1, CBR3, CBX7, CCBE1, CCDC102A, CCDC144A,
CCDC166, CCDC169-SOHLH2, CCDC175, CCDC184, CCDC185, CCDC188, CCDC3, CCDC42, CCDC85B, CCDC88A, CCL27, CCL3L3, CCN1, CCN5, CCNA1, CCNB3, CCND1, CCNJL, CCT6A, CD109, CD151, CD274, CD320, CD40, CD44,
CD70, CD79A, CD83, CD99L2, CDA, CDC37P1, CDC42BPB, CDC42EP3, CDC50B, CDCA4, CDCP1, CDH24, CDH3, CDHR1, CDK2AP2P2, CDK5R2, CDK9, CDKL2, CDKN2A, CEBPD, CECR2, CELF2, CEP164, CEP250, CEP55,
CEP78, CERCAM, CERS2, CES1P2, CFAP126, CFAP184, CFAP251, CFAP263, CFAP43, CFAP91, CFAP99, CFHR1, CFL1, CFL1P2, CFL1P3, CFL2, CGAS, CGB3, CGB5, CGB7, CGB8, CGREF1, CHCHD7, CHMP1B, CHMP1B2P,
CHMP7, CHRFAM7A, CHRNA4, CHRNB1, CHST11, CHST13, CHST15, CHST3, CHST4, CIB2, CIB4, CICP13, CICP19, CICP20, CICP22, CICP3, CICP9, CIMAP1B, CIMIP2B, CKS1BP3, CLCA3P, CLCF1, CLDN1, CLDN11, CLDN23,
CLDN3, CLEC19A, CLIP4, CLMN, CLPSL2, CLRN3, CLTA, CMIP, CMTM1, CMTM8, CNFN, CNGA4, CNN2P1, CNN3, CNTNAP1, CNTNAP3P2, COCH, COL12A1, COL13A1, COL17A1, COL18A1, COL4A1, COL4A2, COL4A3, COL4A4,
COL6A1, COL6A2, COL8A2, COMMD3-BMI1, CORO1C, CORO2B, COTL1, COX5BP2, CPD, CPM, CPNE2, CPNE5, CPNE7, CPNE8, CPSF1P1, CRACD, CRAT, CREB3, CRHR1, CRIM1, CRIP1, CRISPLD1, CRK, CRKL, CROT,
CSF1, CSF2, CSGALNACT2, CSNK2A3, CSPG4P10, CSPG4P11, CSPG5, CST6, CT62, CT83, CTAGE4, CTAGE8, CTBP2, CTBP2P3, CTBP2P4, CTBP2P5, CTBP2P6, CTDNEP1, CTHRC1, CTNNAL1, CTSB, CTSF, CTSL, CTSLP1, CTSZ,
CTTN, CTXN2, CUTC, CUZD1, CXADR, CXCL1, CXCL2, CXCL5, CXCL8, CYBRD1, CYCSP20, CYCSP6, CYP1B1, CYP24A1, CYP26B1, CYP26C1, CYP2S1, CYP4F11, CYS1, DAGLB, DAP3P2, DAPK3, DAW1, DBF4, DBF4P1,
DBIL5P, DBNDD1, DBNDD2, DCBLD2, DCST1, DCST2, DDIT4L, DDX3Y, DDX43, DEDD, DEFB109D, DEFB134, DENND10P1, DENND2D, DENND3, DEUP1, DGCR5, DGKD, DGKG, DHX8, DKK1, DKK3, DKKL1, DLG1, DLG4,
DLG5, DLGAP3, DLX4, DMBT1, DMRT3, DMRTA2, DMTF1, DNAAF11, DNAAF19, DNAAF2, DNAH5, DNAI1, DNAJA4, DNAJB4, DNAJB5, DNAJC21, DND1P1, DNM1, DNM1P17, DNM1P47, DNMBP, DNMT1, DOCK1, DOCK10, DOCK3,
DOCK5, DPP9, DPY19L1, DPY19L2, DPY19L2P1, DPY19L2P3, DPY19L2P4, DPYSL2, DPYSL3, DPYSL5, DRAP1, DRC10, DRC11, DROSHA, DSE, DSG2, DST, DTD2, DTX2, DTX3, DUOX2, DUOXA1, DUOXA2, DUSP1, DUSP23,
DUSP5, DUSP8P1, DUSP8P2, DUX4L34, DUX4L50, DYNC1H1, DYNC1LI2, DYSF, DZIP1L, EBF4, ECE1, ECEL1P3, ECHDC3, ECT2, EDIL3, EDN2, EEF1A1P21, EEF1A2, EEF1DP2, EEF1E1-BLOC1S5, EFEMP1, EFHD2, EFR3A, EFR3B, EGFR,
EGLN1, EGR4, EHBP1L1, EHD2, EHD3, EHD4, EID3, EIF1AY, EIF1P6, EIF2AK4, EIF4BP2, EIF4E3, EIF5A, ELAPOR2, ELFN2, ELK3, ELMOD1, ELOVL2, ELOVL4, EMB, EMID1, EMILIN2, EMP3, ENAH, ENHO,
ENO1, ENO1P4, ENO4, ENPEP, ENPP4, ENPP5, ENSA, ENTPD8, ENTR1P1, ENTREP1, ENTREP3, EPAS1, EPB41L2, EPDR1, EPG5, EPHA10, EPHA2, EPHX3, EPN2, ERAP2, ERI1, ERICH5, ERICH6, ERLIN1, ERRFI1,
ESYT3, ETS1, ETV5, EVC2, EVX1, EXOSC3P1, EXT1, F13A1, F2RL2, F8A1, FABP5P7, FADD, FADS2, FAM110C, FAM120A, FAM131C, FAM162B, FAM167A, FAM171A1, FAM177A1, FAM187A, FAM197Y9, FAM201B, FAM218A, FAM219A,
FAM231D, FAM24B, FAM50B, FAM81A, FAM86B2, FAM86EP, FAM86KP, FAM90A11, FAM90A12, FAM90A20, FAM90A25P, FAM90A26, FAM90A2P, FAM91A1, FANCG, FAT4, FBLN7, FBP2, FBXL5, FBXO2, FBXO27, FBXO43, FBXO45, FBXO47, FBXW10B,
FBXW11P1, FCGBP, FCGR2B, FCMR, FCN3, FER1L4, FER1L6, FERMT2, FEZF1, FGD6, FGF1, FGF12, FGF2, FGFR1, FHL1, FHOD1, FHOD3, FIBCD1, FIGNL2, FJX1, FKBP9, FLG, FLII, FLNA, FLNB,
FLNC, FLT4, FMNL1, FMNL2, FNBP1, FNDC1, FNDC10, FNDC11, FNDC8, FNTAP1, FOSL1, FOSL2, FOXD1, FOXD3, FOXD4L3, FOXD4L4, FOXD4L6, FOXE1, FOXJ1, FOXO1B, FOXR1, FRG1EP, FRG2EP, FRMD5, FRMD6,
FRMPD3, FSCN1, FTCDNL1, FTH1P12, FTH1P3, FTH1P5, FXYD6, FZD6, G0S2, G2E3, G6PD, GABRD, GAD1, GADD45B, GADD45G, GAL, GAL3ST3, GALC, GALNT12, GALNT14, GALNT18, GALNT2, GANAB, GAPDHP22, GAPDHP23,
GAPDHP28, GAPDHP45, GAPDHP58, GAPDHP59, GAPDHP74, GAREM2, GARIN1A, GARIN5B, GARIN6, GAS2L1, GAS6, GASK1A, GATM, GBA1, GBX2, GCLC, GCLM, GCM2, GDF1, GDF9, GEM, GFAP, GFPT2, GGACT, GGN,
GJA3, GJB3, GJB7, GJC1, GJD3, GKN1, GKN2, GLG1, GLI2, GLIPR1L1, GLIS3, GLP2R, GLS, GMNC, GNA12, GNA14, GNA15, GNAL, GNAQ, GNB4, GNB5, GNG12, GNG13, GNG2, GNG4,
GNS, GOLGA6A, GOLGA6B, GOLGA6D, GOLGA8H, GOLGA8K, GOLGA8O, GOLGA8T, GOLGA8VP, GOLM1, GPAT3, GPATCH4, GPC1, GPI, GPIHBP1, GPN1, GPR107, GPR148, GPR17, GPR173, GPR176, GPR179, GPR20, GPR27, GPR39,
GPR55, GPRC5A, GPRIN2, GPX8, GRAMD1B, GRAPL, GREB1L, GRHPR, GRIK4, GRIK5, GRIN3A, GRIN3B, GRM3, GRPR, GSDMD, GSPT2, GSR, GSTM1, GSTM3P1, GSTT1, GUSBP5, H1-7, H2AB1, H3P6, HABP4,
HAS3, HAUS2, HBEGF, HCG4, HCG4P7, HCN4, HDAC1P1, HDGFP1, HDX, HEATR5A, HECTD1, HECW1, HENMT1, HERC2P11, HERC2P7, HERC4, HERC5, HERC6, HEYL, HFE, HHAT, HHIPL1, HHIPL2, HIGD1B, HKDC1,
HLA-B, HLA-DMB, HLA-DRB1, HLA-F, HLA-K, HMGA1P3, HMGA1P5, HMGA1P8, HMOX1, HMSD, HNF1B, HNRNPA1P11, HNRNPA1P33, HNRNPA1P60, HNRNPA1P69, HNRNPA1P70, HNRNPA1P9, HNRNPA2B1, HNRNPA3P16, HNRNPCL2, HNRNPH1P3, HNRNPM, HNRNPUL1, HORMAD2, HOXA1,
HOXA10, HOXA2, HOXA3, HOXA6, HOXB5, HOXB9, HOXC10, HOXC5, HOXD1, HPCA, HPCAL1, HPCAL4, HPS3, HPSE, HRCT1, HRNR, HSD17B14, HSFY3P, HSP90AA5P, HSP90AB1, HSPA12A, HSPA13, HSPA2, HSPA5, HSPA6,
HSPA8P6, HTATIP2, HTATSF1P2, HTR1D, HTR1F, HTR3A, HTR7, HTRA1, HTRA3, HYDIN, HYLS1, ICAM1, ICMT, ID3, IDS, IFFO2, IFITM10, IFITM4P, IFNAR2, IFNWP19, IGBP1P4, IGDCC4, IGFBP3, IGFBP6, IGFBPL1,
IGKV1OR-3, IGLON5, IGSF9B, IL11, IL11RA, IL12A, IL15RA, IL18, IL18R1, IL1RAP, IL22RA1, IL24, IL27RA, IL31RA, IL32, IL4R, IL6, IL6R, ILDR2, ILF2P2, IMPA1P1, IMPACT, IMPDH1P10, INA, INSC,
INSYN2A, INTS3, IQCJ-SCHIP1, IQGAP3, IRAK2, IRAK3, ITGA2, ITGA3, ITGA6, ITGB1, ITGB1P1, ITGB2, ITGB3, ITGB4, ITM2C, ITSN1, IVL, JAG2, JAKMIP1, JAKMIP3, JKAMP, JOSD2, JTB, KASH5, KBTBD11,
KBTBD11-OT1, KCNE2, KCNF1, KCNG2, KCNG3, KCNH1, KCNH3, KCNIP3, KCNK13, KCNK15, KCNMA1, KCNN1, KCNN4, KCNQ2, KCNQ3, KCNQ5, KCNS3, KCTD9, KCTD9P2, KDM2A, KDM5D, KIAA0319, KIAA0408, KIAA1549L, KIAA1755,
KIF17, KIF24, KIF26A, KIF26B, KIF3C, KIF5C, KIFC3, KIRREL1, KIRREL2, KISS1R, KL, KLF17, KLHDC1, KLHDC2, KLHL29, KLHL5, KLK15, KLRF1, KNDC1, KNOP1P4, KRABD1, KRAS, KRT16P2, KRT18P32, KRT18P40,
KRT18P41, KRT18P45, KRT18P59, KRT3, KRT32, KRT7, KRT80, KRT86, KRT87P, KRT8P11, KRT8P12, KRT8P18, KRT8P30, KRT8P43, KRT8P47, KRTAP2-3, KYNUP3, L2HGDH, L3HYPDH, LAMA1, LAMA3, LAMB3, LAMC2, LAMC3, LATS2,
LBX2, LCNL1, LDLR, LDLRAD3, LDOC1, LGALS1, LGI2, LGI3, LGI4, LGSN, LHB, LHFPL3, LHFPL6, LHX1, LHX2, LHX6, LIF, LIMCH1, LIMS2, LIPJ, LIX1L, LKAAEAR1, LLGL1, LMNA, LMNB2,
LMO3, LOC102723475, LOXL2, LPAR1, LPCAT1, LPCAT4, LPP, LRCOL1, LRFN3, LRFN4, LRR1, LRRC20, LRRC3, LRRC34, LRRC37A4P, LRRC37A6P, LRRC37A7P, LRRC3C, LRRC4B, LRRC63, LRRCC1, LRRFIP1, LRRIQ4, LRRK2, LRRN2,
LRRN4, LTA, LTB, LTBP2, LTBP4, LY6K, LYN, LZTR1, MACROH2A2, MAFIP, MAFK, MAGED4, MAGED4B, MAMLD1, MANBAL, MAP1LC3A, MAP2K3, MAP3K14, MAP3K9, MAP4, MAP4K5, MAP7D1, MAPK7, MAPK8, MAPKAP1,
MAPRE2, MARCHF4, MARCO, MARK1, MARVELD1, MATN2, MATN4, MB21D2, MBIP, MBOAT2, MBOAT7, MBP, MC5R, MCIDAS, MCL1, MDFI, MDFIC, ME3, MEAK7, MED12L, MED15, MEF2D, MEGF8, MEIOC, MEIS3P1,
MEIS3P2, MELK, MELTF, MEST, MET, METTL16, METTL4, MFF, MFSD12, MGAT2, MGAT5B, MGLL, MGMT, MGST1, MICAL2, MICAL3, MICC, MICOS10P3, MICU3, MIEF2, MIR1199, MISP, MITF, MLNR, MMP1,
MMP14, MMP24, MN1, MOK, MORF4, MORN4, MOXD1, MPP2, MPPE1, MPRIPP1, MRC2, MRPL35P3, MRPL48P1, MRPS21P3, MSANTD3, MSC, MSN, MSRB3, MT1A, MT1B, MT1E, MT1HL1, MT1JP, MT1L, MT1M,
MT2A, MTCL1, MTCL3, MTMR11, MTMR12, MTND1P14, MTND4P9, MTX1, MTX1LP, MUC1, MUC22, MUCL3, MXRA7, MYADML2, MYBL1, MYBPH, MYEF2, MYEOV, MYH14, MYH15, MYH9, MYL12A, MYL12AP1, MYL12B, MYL3,
MYL9, MYO1C, MYO3A, MYO5A, MYO7A, MYOF, MYOM2, NAGS, NALCN, NAMPTP1, NANOS2, NAP1L1P2, NAPRT, NAPSA, NAT16, NAV3, NBPF15, NBPF21P, NBPF9, NCEH1, NCOA7, NCSTN, NDC80, NDUFB8P1, NECAB2,
NECTIN1, NEDD4, NEFL, NEFM, NEIL2, NEK9, NEMF, NEMP2, NEO1, NEURL1B, NEURL3, NEUROG2, NEXN, NFASC, NFIC, NFKB2, NFKBIA, NFKBIE, NGF, NHLRC1, NHS, NIBAN1, NIBAN2, NID1, NID2,
NIFKP8, NIN, NIPAL4, NKD2, NKX2-1, NKX2-4, NKX2-8, NKX3-1, NKX6-1, NLGN2, NLRP12, NLRP14, NLRP3P1, NLRP9, NLRX1, NMNAT2, NMNAT3, NMRK1, NMT2, NNMT, NOG, NOL6, NOL8P1, NOP56P1, NOS2P2,
NOVA1, NPBWR1, NPC1, NPLOC4, NPM1P45, NPR1, NPTX1, NPTX2, NPY4R, NQO1, NR0B1, NR4A3, NRG2, NRGN, NSD2, NSUN2, NSUN7, NT5C1A, NT5C1B, NT5C2, NT5E, NTF4, NTN1, NTSR1, NUAK2,
NUBPL, NUDT11, NUMBL, NUS1P2, NUTF2P2, NUTM2E, NUTM2HP, NXF5, NXN, NXPE2, NXPH3, OASL, OCIAD2, ODAD2, ODAD3, OGFRL1, OLFM2, OLFML2B, OLIG1, OOEP, OOSP1P2, OPTN, OR10AD1, OR10J6P, OR13E1P,
OR13J1, OR1F2P, OR2A7, OR2A9P, OR2AT1P, OR2C1, OR2K2, OR6B2, OR6L2P, OR7E125P, OR7E136P, OR7E19P, OR7H1P, ORAI1, OSBPL1A, OSGIN1, OSMR, OTUB2, OTUD4, OTULINL, OXCT2, OXCT2P1, P2RX5, P2RX6, P2RX6P,
P2RY1, P2RY2, P3H2, P4HA3, PACS1, PADI1, PADI2, PAFAH1B1, PAG1, PAK1, PAK2, PAK6, PALD1, PALM2AKAP2, PALS1, PANX1, PANX2, PAPLN, PAPPA2, PAPSS2, PAQR6, PAQR9, PATL1, PAX2, PAX9,
PBX3, PBX4, PCDH8P1, PCDHA1, PCDHA11, PCDHA12, PCDHA13, PCDHA14, PCDHA2, PCDHA3, PCDHA5, PCDHA6, PCDHA7, PCDHA8, PCDHAC1, PCDHAC2, PCDHB10, PCDHB12, PCDHB13, PCDHB15, PCDHB17P, PCDHB2, PCDHB5, PCDHB6, PCDHB8,
PCDHGA7, PCDHGB2, PCDHGB5, PCDHGB7, PCDHGC3, PCNX4, PCOLCE2, PCSK1N, PDE4A, PDE4D, PDE4DIPP1, PDE9A, PDGFB, PDIA3P1, PDX1, PDZD4, PDZD8, PEAR1, PEDS1-UBE2V1, PERM1, PEX26, PFDN2, PFKFB3, PFKP, PFN1,
PFN1P11, PFN1P12, PFN1P3, PFN1P6, PFN1P9, PFN2, PFN4, PGAM1, PGAM1P12, PGAM1P2, PGAM2, PGAM4, PGM5, PGM5P4, PHETA2, PHF21B, PHF24, PHLDA1, PHLDB2, PHOSPHO1, PHYHIP, PI15, PIGO, PIK3CB, PIK3R5,
PIP5K1A, PIP5KL1, PITPNM2, PITPNM3, PITX3, PKM, PKMP2, PKMP4, PKMP5, PKP1, PLAAT1, PLAAT3, PLAU, PLAUR, PLCB4, PLD4, PLEC, PLEK2, PLEKHB1, PLEKHG4, PLEKHG4B, PLEKHG5, PLEKHN1, PLEKHS1, PLIN3,
PLK5, PLOD2, PLPP2, PLPP4, PLPPR3, PLS1, PM20D2, PMS2P10, PMVK, PNLIPRP2, PNMA1, PNMA2, PNMA6A, PNMA6B, POFUT4, POGLUT3, POLE2, POM121L2, POPDC1, POPDC3, POU2AF3, PPAN-P2RY11, PPARD, PPFIA4, PPIAL4F,
PPIAP11, PPIAP14, PPIAP19, PPIAP23, PPIAP24, PPIAP29, PPIAP32, PPP1R14A, PPP1R14BP2, PPP1R1A, PPP1R26, PPP1R2P6, PPP1R3B, PPP1R3C, PPP1R3G, PPP2CB, PPP2R2C, PPP2R3C, PPP4R1, PPP4R4, PRDM13, PRDM8, PRELID1P4, PRKAA1, PRKAG2,
PRKCA, PRKCE, PRKCG, PRKCQ, PRKD1, PRKY, PROCR, PRODH, PRORP, PROS1, PROSER2, PRPF4, PRPF8, PRPH, PRR18, PRR36, PRRC2A, PRRT4, PRRX2, PRSS23, PRSS33, PRSS42P, PRSS44P, PRSS45P, PRSS46P,
PRSS50, PRSS51, PRTFDC1, PRTG, PRUNE1P1, PRX, PRYP3, PSAP, PSAT1, PSAT1P1, PSAT1P3, PSCA, PSG1, PSG7, PSG9, PSMA6, PSMA6P1, PSMC1P4, PSMC1P9, PSMD2, PSMD4, PSMD4P1, PSORS1C1, PSORS1C2, PSPHP1,
PTBP3, PTENP1, PTGER1, PTGER2, PTGES, PTGES3P4, PTGR1, PTH1R, PTK6, PTMAP5, PTPN11, PTPN12, PTPN14, PTPN20, PTPN20CP, PTPN21, PTPN3, PTPRE, PTPRF, PTPRG, PTPRM, PTPRO, PTTG1IP, PUDPP2, PVR,
PXN, PYGL, PYY, QRFP, QSOX1, RAB10, RAB11B, RAB11FIP5, RAB13, RAB15, RAB2A, RAB31, RAB34, RAB39B, RAB3B, RAB3IL1, RAB4B-EGLN2, RAB6B, RAB7B, RAC1, RAD23B, RADIL, RAET1G, RALBP1, RANBP1,
RAP1GAP2, RAPH1, RARG, RARRES2P11, RARRES2P2, RARRES2P4, RASAL2, RASD2, RASGEF1A, RASGEF1C, RASSF2, RBAK-RBAKDN, RBM11, RBM24, RBM8A, RBM8B, RBMS1P1, RBMS2, RBP7, RBPMS2, RCC2P6, RECK, REEP3, RELB, RFLNB,
RFPL2, RFX5, RGL3, RGP1, RGS11, RGS20, RGS6, RHBDF2, RHCG, RHOBTB2, RHOD, RHOF, RHOQP1, RIBC2, RIMBP3B, RIMKLA, RIMS2, RIMS3, RIMS4, RIN1, RIN2, RIN3, RIPOR1, RLN2, RMI1,
RNASEH1, RNF115, RNF212, RNF224, RNF26, RNLS, ROBO3, ROBO4, ROPN1, ROPN1B, ROR1, RP9P, RPA1, RPH3AL, RPL12P14, RPL12P37, RPL12P41, RPL13AP20, RPL13P6, RPL18AP7, RPL21P17, RPL21P67, RPL23AP19, RPL23AP27, RPL23AP77,
RPL29P3, RPL31P11, RPL35P6, RPL36AL, RPL36AP15, RPL37P3, RPL5P31, RPL7AP15, RPL7P42, RPL8P2, RPL9P31, RPLP0P7, RPLP1P6, RPRD1A, RPS12P21, RPS12P5, RPS23P1, RPS27P15, RPS27P20, RPS27P25, RPS4Y1, RPS4Y2, RPS6KA4, RPS6P8, RPSAP1,
RPSAP10, RPSAP18, RPSAP28, RPSAP43, RPSAP53, RPSAP66, RPSAP70, RPSAP71, RPSAP9, RRAD, RRAS, RSPH1, RSPH14, RSPO3, RSPO4, RTN1, RTN3P1, RTN4R, RUBCN, RUFY4, RUMY3, RUMY4, RUNX1, RUNX3, RUSC2,
RYR1, S100A10, S100A11, S100A16, S100A2, S100A3, S100A6, S1PR4, S1PR5, SACK1G, SACK1H, SAMD4A, SAV1, SBNO2, SBSN, SCAMP3, SCARB2, SCARF2, SCEL, SCFD1, SCGB2B2, SCGB2B3P, SCHIP1, SCML2P1, SCN1B,
SCN8A, SCNN1D, SCRN1, SDC1, SDC4, SDHDP6, SDR16C5, SDR42E1, SEC14L1, SEL1L3, SELPLG, SEMA3C, SEMA4B, SEMA4F, SEMA5B, SEPTIN10P1, SEPTIN12, SEPTIN3, SERPINA1, SERPINB7, SERPINB8, SERPINH1P1, SERTAD2, SERTAD4, SF3A3P2,
SF3B4, SFMBT2, SFN, SFR1, SFRP1, SFTA3, SFTPC, SFTPD, SFXN3, SGCB, SGCE, SGMS2, SGPL1, SH2D4A, SH2D4B, SH2D5, SH2D7, SH3GL2, SH3KBP1, SH3RF2, SHANK1, SHB, SHC1, SHC1P1, SHCBP1,
SHISA4, SHISA7, SHISAL1, SHISAL2B, SHKBP1, SIRPA, SIX3, SKAP1, SLAMF7, SLC10A4, SLC12A7, SLC16A11, SLC16A3, SLC17A8, SLC22A14, SLC22A17, SLC22A25, SLC22A31, SLC25A21, SLC25A37, SLC25A40, SLC26A10P, SLC2A6, SLC31A2, SLC35F3,
SLC35F6, SLC35G1, SLC36A4, SLC39A1, SLC39A6, SLC41A1, SLC44A1, SLC45A1, SLC46A3, SLC47A1, SLC47A1P1, SLC49A3, SLC4A3, SLC5A10, SLC66A1LP, SLC67A1-AS, SLC6A17, SLC6A3, SLC6A6, SLC75A1, SLC7A11, SLC7A4, SLC9A2, SLC9A3, SLC9A3P3,
SLC9A5, SLC9A9, SLC9D1, SLCO1B3, SLCO2A1, SLCO2B1, SLCO4A1, SLFN11, SLFN12, SLFN13, SMAD3, SMARCA5, SMARCE1P6, SMC1B, SMIM10L2A, SMIM2, SMIM43, SMKR1, SMO, SMOX, SNAI2, SNAP25, SNAP29, SNAP91, SNAPC1,
SNAPIN, SNCB, SNPH, SNRPCP19, SNRPEP3, SNRPN, SNURF, SNX16, SNX17, SNX18P7, SNX18P8, SNX19P3, SNX21, SNX27, SNX6, SORBS3, SOS2, SOX15, SOX17, SPA17, SPAG1, SPAG5, SPATA12, SPATA20, SPATA32,
SPCS2P4, SPDYE17, SPEM1, SPIN1, SPINK2, SPMIP6, SPNS2, SPNS3, SPOCD1, SPRED3, SPSB1, SPSB4, SPTAN1, SPTBN1, SPTBN4, SPTBN5, SQOR, SQSTM1, SRGAP1, SRGAP2B, SRGAP2D, SRMS, SRP68P1, SRP68P3, SRP9P1,
SRPX, SRXN1, SS18, SSH1, SSH3, SSPOP, STAMBPL1, STARD6, STAT4, STBD1, STC2, STK17A, STK32A, STK32C, STOX1, STRN3, STX11, STX1A, STXBP1, SUB1P1, SUGT1P1, SUSD2, SUSD5, SWAP70, SYCE1L,
SYDE1, SYN2, SYNM, SYNPO, SYT12, SYT17, SYT3, SYT6, TACSTD2, TAF15, TAF7L, TAFA3, TAGLN2, TAL2, TAS1R3, TAX1BP3, TBC1D2, TBC1D28, TBC1D3P1, TBCB, TBCEL, TBX20, TBX4, TCEA1, TCEA1P2,
TCEAL3, TCF24, TCHH, TDRKH, TDRP, TEAD1, TECTA, TEDC1, TENT5B, TENT5D, TERT, TESK1, TESMIN, TEX15, TFAMP1, TFAP2A, TFAP2E, TFPI2, TGFA, TGFB1, TGFB2, TGFBI, TGFBR3L, TGM2, THAP12P1,
THAP12P9, THBD, THBS3, THEM5, THSD4, TIAM1, TICAM1, TIMP2, TJP2, TKTL1, TLCD5, TLE2, TLN1, TLR1, TLR6, TLX2, TM4SF1, TM4SF19-DYNLT2B, TM6SF2, TMC5, TMCC2, TMCC3, TMED11P, TMEFF1, TMEM108,
TMEM121, TMEM123, TMEM132A, TMEM14A, TMEM151A, TMEM163, TMEM184A, TMEM184B, TMEM190, TMEM200B, TMEM215, TMEM243, TMEM245, TMEM256-PLSCR3, TMEM265, TMEM267, TMEM270, TMEM51, TMEM54, TMEM61, TMEM74, TMIE, TMOD3, TMPRSS6, TMSB4Y,
TMX1, TMX2-CTNND1, TNC, TNFAIP2, TNFRSF10A, TNFRSF10C, TNFRSF10D, TNFRSF12A, TNFRSF1A, TNFRSF6B, TNFSF12, TNFSF12-TNFSF13, TNRC18, TOR1B, TOR4A, TOX2, TP53, TP53I11, TPBG, TPBGL, TPD52, TPGS2, TPI1P2, TPM3, TPM3P2,
TPM3P8, TPM4, TPRG1, TPTE2P1, TRAF1, TRAF3, TRAM1, TRAM1L1, TRBV20OR9-2, TRBV26OR9-2, TREM1, TREML3P, TREML4, TREX1, TRIM16, TRIM16L, TRIM46, TRIM47, TRIM6, TRIM6-TRIM34, TRIO, TRIP10, TRIP13, TRL-AAG2-3, TRPC1,
TRPM2, TSPAN15, TSPAN18, TSPAN2, TSPAN33, TSPAN4, TSPAN5, TSR1, TSSK5P, TTC9, TTPA, TTYH2, TUBB3, TUBB4A, TUBB6, TUBB8, TUBB8B, TUBB8P10, TUBB8P8, TUBBP5, TUFT1, TUSC3, TWIST2, TWSG1, TXLNGY,
TXNRD1, TXNRD2, TYMP, TYMS, TYSND1, UAP1, UBAP1, UBASH3B, UBC, UBE2H, UBE2Q2P16, UBE2Q2P6, UBE2R2, UBQLN1, UBTD1, UCHL1, UCK2, UGCG, UGDH, UHMK1, UHRF1, ULBP3, ULK2, ULK4P1, ULK4P2,
ULK4P3, UNC13B, UNC5A, UNC93B4, UPF3AP3, UPK1A, UPP1, UQCRFS1P1, USH1C, USH1G, USP14, USP17L1, USP17L14P, USP18, USP22, USP32P1, USP43, USP44, USP9Y, UTY, VAX1, VAX2, VCL, VCP, VCPKMT,
VDAC2, VDAC3P1, VEGFA, VEGFC, VIM, VLDLR, VN1R5, VPS41, VSIG8, VSIR, VSTM1, VSTM2L, VSX1, VWA5B2, VWA7, WASF3, WDR1, WDR17, WDR18, WDR45BP1, WDR53, WFDC10B, WFDC13, WFDC2, WFDC3,
WIF1, WNT5B, WNT7A, WNT7B, WSCD1, WWC1, WWTR1, XAGE1A, XAGE1B, XKR6, XRCC6P5, YAP1, YBX2, YBX2P1, YES1, YWHAEP7, YWHAQ, YWHAZ, YWHAZP7, YWHAZP8, ZAR1L, ZBED11, ZBED2, ZBTB38, ZBTB4,
ZBTB45P2, ZC3H12C, ZC3HAV1L, ZCWPW2, ZDBF2, ZDHHC1, ZDHHC18, ZDHHC8, ZFP2, ZFP28, ZFP37, ZFP41, ZFP82, ZFP91-CNTF, ZFP92, ZFY, ZFYVE28, ZIC1, ZIC4, ZKSCAN7, ZMAT1, ZMIZ2, ZMYND11, ZNF185, ZNF229,
ZNF239, ZNF256, ZNF271P, ZNF280A, ZNF285, ZNF285BP, ZNF311, ZNF354C, ZNF367, ZNF385B, ZNF391, ZNF402P, ZNF404, ZNF454, ZNF462, ZNF470, ZNF488, ZNF502, ZNF560, ZNF569, ZNF582, ZNF607, ZNF658, ZNF658B, ZNF667,
ZNF677, ZNF696, ZNF699, ZNF718, ZNF778, ZNF781, ZNF807P, ZNF829, ZNF860, ZNF875, ZNF879, ZNF883, ZNF890P, ZNRF2P1, ZNRF2P2, ZSCAN18, ZSCAN30
